WTAP (Homo sapiens): relations recorded in curated interaction databases

WTAP interacts with ABHD15 (IntAct/BioGRID) [PMID 32296183]; ABRAXAS1 (IntAct/BioGRID) [PMID 26186194, 28514442, 33961781]; ACTB (IntAct/BioGRID) [PMID 29507755]; ACTC1 (IntAct/BioGRID) [PMID 29507755, 30890647]; AGPAT1 (IntAct/BioGRID) [PMID 29507755]; ALB (IntAct/BioGRID) [PMID 29507755]; ANXA1 (IntAct/BioGRID) [PMID 29507755]; ANXA2 (IntAct/BioGRID) [PMID 29507755]; ARGLU1 (IntAct) [PMID 30698747]; ATG16L1 (BioGRID) [PMID 30196744]; ATXN3 (IntAct) [PMID 32814053]; BCL6 (BioGRID) [PMID 30143009]; BLMH (IntAct/BioGRID) [PMID 29507755]; BORCS6 (IntAct/BioGRID) [PMID 29507755, 34079125]; BRMS1 (IntAct/BioGRID) [PMID 29507755]; BTRC (BioGRID) [PMID 36199071]; BYSL (IntAct/BioGRID) [PMID 32296183]; C18orf63 (IntAct/BioGRID) [PMID 29507755]; C4A (IntAct/BioGRID) [PMID 29507755]; CA4 (BioGRID) [PMID 26071132]; CALD1 (IntAct/BioGRID) [PMID 29507755]; CAPZA2 (IntAct/BioGRID) [PMID 29507755]; CASP14 (IntAct/BioGRID) [PMID 29507755]; CBLL1 (IntAct/BioGRID) [PMID 26344197, 29507755]; CBLL2 (IntAct/BioGRID) [PMID 26186194, 28514442, 33961781].
WTAP interacts with CCP110 (IntAct) [PMID 35709258]; CENPA (BioGRID) [PMID 15009096]; CEP170 (IntAct) [PMID 35709258]; CFTR (IntAct) [PMID 36012204]; COL14A1 (IntAct/BioGRID) [PMID 29507755]; CORO1C (IntAct/BioGRID) [PMID 29507755]; CPNE1 (HPRD) [PMID 12522145]; CPSF6 (BioGRID) [PMID 35271311]; CSTA (IntAct/BioGRID) [PMID 29507755]; CTSD (IntAct) [PMID 32814053]; DCD (IntAct/BioGRID) [PMID 29507755]; DDX39A (IntAct/BioGRID) [PMID 29507755]; DDX39B (BioGRID) [PMID 27684187, 35271311]; DDX41 (IntAct) [PMID 25920683]; DDX5 (IntAct/BioGRID) [PMID 29507755]; DNAJB11 (IntAct/BioGRID) [PMID 29507755]; DOT1L (BioGRID) [PMID 35850772]; DSP (IntAct/BioGRID) [PMID 29507755]; DYNLL1 (IntAct/BioGRID) [PMID 29507755]; DYRK2 (IntAct/BioGRID) [PMID 32707033]; EEF1A1 (IntAct/BioGRID) [PMID 29507755]; EIF4ENIF1 (BioGRID) [PMID 34133714]; ELAVL1 (BioGRID) [PMID 19322201]; ESR2 (BioGRID) [PMID 29509190]; EXOSC4 (BioGRID) [PMID 34133714].
WTAP interacts with FBXO38 (BioGRID) [PMID 30804394]; FHIP1B (IntAct) [PMID 34882091]; FLG2 (IntAct/BioGRID) [PMID 29507755]; FLNA (IntAct/BioGRID) [PMID 29507755]; FMR1 (IntAct/BioGRID) [PMID 26949739]; FN1 (IntAct/BioGRID) [PMID 29507755]; FZD8 (BioGRID) [PMID 29489750]; FZR1 (BioGRID) [PMID 33306668]; GRK7 (IntAct/BioGRID) [PMID 32707033]; GTSE1 (BioGRID) [PMID 34133714]; H2AZ1 (IntAct/BioGRID) [PMID 29507755]; H2BC12 (IntAct/BioGRID) [PMID 29507755]; H3-5 (IntAct/BioGRID) [PMID 29507755]; H4C1 (IntAct/BioGRID) [PMID 29507755, 30804502]; H4C11 (IntAct/BioGRID) [PMID 29507755, 30804502]; H4C12 (IntAct/BioGRID) [PMID 29507755, 30804502]; H4C13 (IntAct/BioGRID) [PMID 29507755, 30804502]; H4C14 (IntAct/BioGRID) [PMID 29507755, 30804502]; H4C15 (IntAct/BioGRID) [PMID 29507755, 30804502]; H4C16 (IntAct/BioGRID) [PMID 29507755, 30804502]; H4C2 (IntAct/BioGRID) [PMID 29507755, 30804502]; H4C3 (IntAct/BioGRID) [PMID 29507755, 30804502]; H4C4 (IntAct/BioGRID) [PMID 29507755, 30804502]; H4C5 (IntAct/BioGRID) [PMID 29507755, 30804502]; H4C6 (IntAct/BioGRID) [PMID 29507755, 30804502].
WTAP interacts with H4C8 (IntAct/BioGRID) [PMID 29507755, 30804502]; H4C9 (IntAct/BioGRID) [PMID 29507755, 30804502]; HNF4A (BIND) [PMID 14988562]; HNRNPCL1 (IntAct/BioGRID) [PMID 29507755]; HNRNPH1 (IntAct/BioGRID) [PMID 29507755]; HNRNPK (IntAct/BioGRID) [PMID 29507755]; HNRNPU (IntAct/BioGRID) [PMID 29507755]; HRNR (IntAct/BioGRID) [PMID 29507755]; HSD17B10 (IntAct/BioGRID) [PMID 29507755]; HSP90AA1 (BioGRID) [PMID 30143009]; HSPA1A (IntAct/BioGRID) [PMID 29507755]; HSPA1B (IntAct/BioGRID) [PMID 29507755]; HSPA5 (IntAct/BioGRID) [PMID 29507755]; HSPA7 (IntAct/BioGRID) [PMID 29507755]; HSPA8 (IntAct/BioGRID) [PMID 29507755, 32687490]; HSPA9 (IntAct/BioGRID) [PMID 29507755]; HTRA2 (IntAct) [PMID 32814053]; HTT (IntAct) [PMID 32814053]; IFI16 (BioGRID) [PMID 25693804]; IFT20 (BioGRID) [PMID 29615496]; IGHG1 (IntAct) [PMID 29507755]; IGKV1-33 (IntAct) [PMID 29507755]; IGKV1-5 (IntAct) [PMID 29507755]; IGKV1D-12 (IntAct) [PMID 29507755]; IGKV1D-33 (IntAct) [PMID 29507755].
WTAP interacts with IGLV3-21 (IntAct) [PMID 29507755]; IKZF1 (IntAct/BioGRID) [PMID 25416956, 28514442, 30886144, 32296183, 33961781]; JUN (IntAct) [PMID 25609649]; KIF1B (IntAct) [PMID 32814053]; KPLCE (IntAct/BioGRID) [PMID 29507755]; KRT1 (IntAct/BioGRID) [PMID 29507755]; KRT10 (IntAct/BioGRID) [PMID 29507755]; KRT14 (IntAct/BioGRID) [PMID 29507755]; KRT16 (IntAct/BioGRID) [PMID 29507755]; KRT17 (IntAct/BioGRID) [PMID 29507755]; KRT2 (IntAct/BioGRID) [PMID 29507755]; KRT32 (IntAct/BioGRID) [PMID 29507755]; KRT5 (IntAct/BioGRID) [PMID 29507755]; KRT6A (IntAct/BioGRID) [PMID 29507755]; KRT6B (IntAct/BioGRID) [PMID 29507755]; KRT77 (IntAct/BioGRID) [PMID 29507755]; KRT78 (IntAct/BioGRID) [PMID 29507755]; KRT82 (IntAct/BioGRID) [PMID 29507755]; KRT9 (IntAct/BioGRID) [PMID 29507755]; KXD1 (IntAct/BioGRID) [PMID 29507755, 33961781]; LACC1 (IntAct) [PMID 27478939]; LEFTY1 (BioGRID) [PMID 29489750]; LIN28A (IntAct) [PMID 34816099]; LMNA (IntAct/BioGRID) [PMID 29507755]; LRPPRC (IntAct/BioGRID) [PMID 29507755].
WTAP interacts with LSM4 (IntAct/BioGRID) [PMID 29507755]; MAGEA11 (IntAct/BioGRID/HPRD) [PMID 16189514, 32296183]; MAP2K6 (IntAct/BioGRID) [PMID 32707033]; MAPK1 (BioGRID) [PMID 33217317]; MAST1 (IntAct/BioGRID) [PMID 32707033]; MED23 (IntAct/BioGRID) [PMID 25281560]; MEN1 (BioGRID) [PMID 35850772]; METTL14 (IntAct/DIP/BioGRID) [PMID 24316715, 29507755]; METTL3 (IntAct/DIP/BioGRID) [PMID 24316715, 26496610, 29489750, 29506078, 29507755, 33217317]; MMS19 (BioGRID) [PMID 22678362]; MSH2 (IntAct/BioGRID) [PMID 29507755]; MYC (BioGRID) [PMID 35013218]; MYCN (BioGRID) [PMID 35013218]; NANOG (BioGRID) [PMID 29489750]; NCBP3 (IntAct) [PMID 32960270]; NCCRP1 (IntAct/BioGRID) [PMID 29507755]; NGB (BioGRID) [PMID 31405213]; NME1 (IntAct/BioGRID) [PMID 29507755]; NOC2L (BioGRID) [PMID 29489750]; ODF2 (IntAct) [PMID 35709258]; OGT (BioGRID) [PMID 32994395]; PAICS (IntAct/BioGRID) [PMID 29507755]; PCBP2 (IntAct/BioGRID) [PMID 29507755]; PDHA1 (IntAct/BioGRID) [PMID 29128334]; PIGB (IntAct/BioGRID) [PMID 29507755].
WTAP interacts with PLEKHA4 (BioGRID) [PMID 31091453]; PMPCB (BioGRID) [PMID 22939629]; PPP1CC (BioGRID) [PMID 30344098]; PPP2R5A (BioGRID) [PMID 29507755]; PRDX1 (IntAct/BioGRID) [PMID 29507755]; PRDX2 (IntAct/BioGRID) [PMID 29507755]; PRNP (BioGRID) [PMID 36543142]; PRPH (IntAct) [PMID 32814053]; PRPS1 (IntAct) [PMID 32814053]; PRSS1 (IntAct/BioGRID) [PMID 29507755]; PRSS3 (IntAct/BioGRID) [PMID 29507755]; PSMA1 (IntAct/BioGRID) [PMID 32296183]; PSMA5 (BioGRID) [PMID 34831298]; PTH (BioGRID) [PMID 29507755]; PYHIN1 (BioGRID) [PMID 28077445]; RBM15 (IntAct/BioGRID) [PMID 29507755]; RBM15B (BioGRID) [PMID 35271311]; RECQL4 (BioGRID) [PMID 29229926]; RNF2 (BioGRID) [PMID 35831314]; RNF40 (BioGRID) [PMID 35271311]; SAMD9 (IntAct/BioGRID) [PMID 29507755]; SH3BP5L (IntAct/BioGRID) [PMID 28514442, 33961781]; SH3GL2 (IntAct/BioGRID) [PMID 29507755]; SH3KBP1 (BioGRID) [PMID 19531213]; SHCBP1 (BioGRID) [PMID 35831314].
WTAP interacts with SLIRP (IntAct/BioGRID) [PMID 29507755, 32296183]; SMARCA5 (BioGRID) [PMID 35831314]; SNRNP70 (BioGRID) [PMID 29802200]; SNRPB2 (IntAct/BioGRID) [PMID 29507755]; SOD1 (IntAct) [PMID 26496610]; SRP14 (IntAct/BioGRID) [PMID 29507755]; SSRP1 (BioGRID) [PMID 35271311]; SUB1 (IntAct/BioGRID) [PMID 29507755]; TAB1 (BioGRID) [PMID 21988832]; TCF12 (IntAct/BioGRID) [PMID 32296183]; TERF2IP (BioGRID) [PMID 34079125]; TFAM (IntAct/BioGRID) [PMID 29507755]; THAP11 (IntAct/BioGRID) [PMID 29507755]; TLK2 (IntAct) [PMID 33323470]; TNIP1 (IntAct/BioGRID) [PMID 32296183]; TNIP2 (BioGRID) [PMID 27609421]; TOP1 (BioGRID) [PMID 35271311]; TP53BP1 (IntAct/BioGRID) [PMID 29656893]; TPM1 (IntAct/BioGRID) [PMID 29507755]; TPM3 (IntAct/BioGRID) [PMID 29507755]; TPM4 (IntAct/BioGRID) [PMID 29507755]; TRAPPC6A (IntAct/BioGRID) [PMID 29507755]; TRIM25 (BioGRID) [PMID 29117863]; TRIM28 (IntAct/BioGRID) [PMID 29507755]; TRIM67 (BioGRID) [PMID 36215168].
WTAP interacts with TUBA1C (IntAct/BioGRID) [PMID 29507755]; TUBB (IntAct/BioGRID) [PMID 29507755]; TUFM (IntAct/BioGRID) [PMID 29507755]; TXN (IntAct/BioGRID) [PMID 29507755]; UBC (IntAct/BioGRID) [PMID 29507755]; UBE2O (BioGRID) [PMID 36273042]; UBR5 (IntAct/BioGRID) [PMID 29507755]; USP7 (IntAct/BioGRID) [PMID 29507755]; VIM (IntAct/BioGRID) [PMID 29507755]; VIRMA (IntAct/BioGRID) [PMID 26344197, 29395067, 29507755, 35831314]; VPS52 (IntAct/BioGRID) [PMID 21516116, 25416956, 32296183]; VSIG8 (BioGRID) [PMID 29507755]; WFS1 (IntAct) [PMID 32814053]; WT1 (IntAct/BioGRID/HPRD) [PMID 11001926, 26071132, 32296183]; YWHAE (BioGRID) [PMID 35271311]; YWHAQ (BioGRID) [PMID 15161933]; YWHAZ (IntAct/BioGRID) [PMID 15161933, 35271311]; ZC3H13 (IntAct/BioGRID) [PMID 26344197, 29507755, 35831314]; ZC3H18 (BioGRID) [PMID 29298432]; ZNF239 (IntAct/BioGRID) [PMID 32296183]; ZNF572 (IntAct/BioGRID) [PMID 32296183]; ZRANB1 (BioGRID) [PMID 35944360]; ZSCAN25 (IntAct/BioGRID) [PMID 29507755]; ZSWIM9 (IntAct/BioGRID) [PMID 29507755].
WTAP is in a complex with ACIN1 (CORUM) [PMID 12226669]; ALYREF (CORUM) [PMID 12226669]; AQR (CORUM) [PMID 12226669]; BCAS2 (CORUM) [PMID 12226669]; BMI1 (CORUM) [PMID 15009096]; BUD13 (CORUM) [PMID 12226669]; BUD31 (CORUM) [PMID 12226669]; CACTIN (CORUM) [PMID 12226669]; CBLL1 (IntAct) [PMID 14681455, 24316715, 29507755]; CBX3 (CORUM) [PMID 15009096]; CBX8 (CORUM) [PMID 15009096]; CD2BP2 (CORUM) [PMID 12226669]; CDC40 (CORUM) [PMID 12226669]; CDC5L (CORUM) [PMID 12226669]; CDK12 (CORUM) [PMID 12226669]; CENPA (CORUM) [PMID 15009096]; CENPB (CORUM) [PMID 15009096]; CENPC (CORUM) [PMID 15009096]; CENPH (CORUM) [PMID 15009096]; CENPI (CORUM) [PMID 15009096]; CENPK (CORUM) [PMID 15009096]; CENPL (CORUM) [PMID 15009096]; CENPM (CORUM) [PMID 15009096]; CENPO (CORUM) [PMID 15009096]; CENPU (CORUM) [PMID 15009096].
WTAP is in a complex with CFAP20 (CORUM) [PMID 12226669]; CIRBP (CORUM) [PMID 12226669]; COBLL1 (CORUM) [PMID 15009096]; CPSF6 (CORUM) [PMID 12226669]; CRNKL1 (CORUM) [PMID 12226669]; CTNNBL1 (CORUM) [PMID 12226669]; CUL4A (CORUM) [PMID 15009096]; CWC15 (CORUM) [PMID 12226669]; CWC22 (CORUM) [PMID 12226669]; DDB1 (CORUM) [PMID 15009096]; DDX17 (CORUM) [PMID 12226669]; DDX23 (CORUM) [PMID 12226669]; DDX39B (CORUM) [PMID 12226669]; DDX3X (CORUM) [PMID 12226669]; DDX41 (CORUM) [PMID 12226669]; DDX46 (CORUM) [PMID 12226669]; DDX5 (CORUM) [PMID 12226669]; DHX15 (CORUM) [PMID 12226669]; DHX16 (CORUM) [PMID 12226669]; DHX38 (CORUM) [PMID 12226669, 15009096]; DHX8 (CORUM) [PMID 12226669]; DHX9 (CORUM) [PMID 12226669]; DNAJC8 (CORUM) [PMID 12226669]; EFTUD2 (CORUM) [PMID 12226669]; EIF4A3 (CORUM) [PMID 12226669].
WTAP is in a complex with ESS2 (CORUM) [PMID 12226669]; FBL (CORUM) [PMID 15009096]; HSPA5 (CORUM) [PMID 15009096]; HSPA8 (CORUM) [PMID 15009096]; HTATSF1 (CORUM) [PMID 12226669]; IGF2BP3 (CORUM) [PMID 12226669]; IK (CORUM) [PMID 12226669]; ISY1 (CORUM) [PMID 12226669]; KIF23 (CORUM) [PMID 15009096]; LSM2 (CORUM) [PMID 12226669]; LSM3 (CORUM) [PMID 12226669]; LSM4 (CORUM) [PMID 12226669]; LSM6 (CORUM) [PMID 12226669]; LSM7 (CORUM) [PMID 12226669]; LUC7L3 (CORUM) [PMID 12226669]; MAGOH (CORUM) [PMID 12226669]; METTL14 (IntAct) [PMID 14681455, 24316715, 29507755]; METTL3 (IntAct) [PMID 14681455, 24316715, 29507755]; MFAP1 (CORUM) [PMID 12226669]; MOV10 (CORUM) [PMID 12226669]; MTREX (CORUM) [PMID 12226669]; NCBP1 (CORUM) [PMID 12226669]; NCBP2 (CORUM) [PMID 12226669]; NUDT21 (CORUM) [PMID 12226669]; NUP93 (CORUM) [PMID 15009096].
WTAP is in a complex with PABPC1 (CORUM) [PMID 12226669]; PAXBP1 (CORUM) [PMID 12226669]; PLPPR3 (CORUM) [PMID 15009096]; PLRG1 (CORUM) [PMID 12226669]; PPIE (CORUM) [PMID 12226669]; PPIH (CORUM) [PMID 12226669]; PPIL1 (CORUM) [PMID 12226669]; PPIL2 (CORUM) [PMID 12226669]; PPIL3 (CORUM) [PMID 12226669]; PPM1G (CORUM) [PMID 12226669]; PPWD1 (CORUM) [PMID 12226669]; PRP4K (CORUM) [PMID 12226669]; PRPF18 (CORUM) [PMID 12226669]; PRPF19 (CORUM) [PMID 12226669]; PRPF3 (CORUM) [PMID 12226669]; PRPF31 (CORUM) [PMID 12226669]; PRPF4 (CORUM) [PMID 12226669]; PRPF40A (CORUM) [PMID 12226669]; PRPF6 (CORUM) [PMID 12226669]; PRPF8 (CORUM) [PMID 12226669]; PUF60 (CORUM) [PMID 12226669]; RACGAP1 (CORUM) [PMID 15009096]; RBM15 (CORUM) [PMID 12226669]; RBM17 (CORUM) [PMID 12226669]; RBM22 (CORUM) [PMID 12226669].
WTAP is in a complex with RBM25 (CORUM) [PMID 12226669]; RBM39 (CORUM) [PMID 12226669]; RBM8A (CORUM) [PMID 12226669]; RING1 (CORUM) [PMID 15009096]; RNF2 (CORUM) [PMID 15009096]; RNPS1 (CORUM) [PMID 12226669]; RSF1 (CORUM) [PMID 15009096]; SART1 (CORUM) [PMID 12226669]; SF1 (CORUM) [PMID 12226669]; SF3A1 (CORUM) [PMID 12226669]; SF3A2 (CORUM) [PMID 12226669]; SF3A3 (CORUM) [PMID 12226669]; SF3B1 (CORUM) [PMID 12226669]; SF3B2 (CORUM) [PMID 12226669]; SF3B3 (CORUM) [PMID 12226669]; SF3B4 (CORUM) [PMID 12226669]; SF3B6 (CORUM) [PMID 12226669]; SHCBP1 (CORUM) [PMID 15009096]; SLU7 (CORUM) [PMID 12226669]; SMARCA5 (CORUM) [PMID 15009096]; SMNDC1 (CORUM) [PMID 12226669]; SMU1 (CORUM) [PMID 12226669]; SNRNP200 (CORUM) [PMID 12226669]; SNRNP27 (CORUM) [PMID 12226669]; SNRNP40 (CORUM) [PMID 12226669].
WTAP is in a complex with SNRNP70 (CORUM) [PMID 12226669]; SNRPA (CORUM) [PMID 12226669]; SNRPA1 (CORUM) [PMID 12226669]; SNRPB (CORUM) [PMID 12226669]; SNRPB2 (CORUM) [PMID 12226669]; SNRPC (CORUM) [PMID 12226669]; SNRPD1 (CORUM) [PMID 12226669]; SNRPD2 (CORUM) [PMID 12226669]; SNRPD3 (CORUM) [PMID 12226669]; SNRPE (CORUM) [PMID 12226669]; SNRPF (CORUM) [PMID 12226669]; SNRPG (CORUM) [PMID 12226669]; SNU13 (CORUM) [PMID 12226669]; SNW1 (CORUM) [PMID 12226669]; SPEN (CORUM) [PMID 12226669]; SRRM1 (CORUM) [PMID 12226669]; SRRM2 (CORUM) [PMID 12226669]; SRRT (CORUM) [PMID 12226669, 15009096]; SRSF1 (CORUM) [PMID 12226669]; SRSF11 (CORUM) [PMID 12226669]; SRSF2 (CORUM) [PMID 12226669]; SRSF3 (CORUM) [PMID 12226669]; SRSF4 (CORUM) [PMID 12226669]; SRSF5 (CORUM) [PMID 12226669]; SRSF6 (CORUM) [PMID 12226669].
WTAP is in a complex with SRSF7 (CORUM) [PMID 12226669]; SRSF9 (CORUM) [PMID 12226669]; SSRP1 (CORUM) [PMID 15009096]; SUPT16H (CORUM) [PMID 15009096]; SYF2 (CORUM) [PMID 12226669]; TCERG1 (CORUM) [PMID 12226669]; TFIP11 (CORUM) [PMID 12226669]; THOC1 (CORUM) [PMID 12226669]; THOC2 (CORUM) [PMID 12226669]; THOC3 (CORUM) [PMID 12226669]; THOC5 (CORUM) [PMID 12226669]; THOC6 (CORUM) [PMID 12226669]; THOC7 (CORUM) [PMID 12226669]; TRA2B (CORUM) [PMID 12226669]; TRIR (CORUM) [PMID 12226669]; TXNL4A (CORUM) [PMID 12226669]; U2AF1 (CORUM) [PMID 12226669]; U2AF2 (CORUM) [PMID 12226669]; U2SURP (CORUM) [PMID 12226669]; USP39 (CORUM) [PMID 12226669]; VIRMA (IntAct/CORUM) [PMID 12226669, 14681455, 15009096, 24316715, 29507755]; WBP11 (CORUM) [PMID 12226669]; WDR11 (CORUM) [PMID 15009096]; XAB2 (CORUM) [PMID 12226669]; ZC3H13 (IntAct/CORUM) [PMID 14681455, 15009096, 24316715, 29507755].
WTAP is in a complex with ZFP91 (CORUM) [PMID 15009096]; ZNF207 (CORUM) [PMID 12226669].